Gene set: Round cell sarcoma
Species: Homo sapiens
Database: Enrichr library DisGeNET
Set type: genes associated with a disease
Resource: https://www.disgenet.org

Genes (10):
ATF1, BCOR, CCNB3, CD99, CIC, DUX4, EWSR1, FOXO4, PATZ1, SMARCB1
